Relations of Homo sapiens RRN3P2 in curated interaction databases, through Pathway Commons

RRN3P2 interacts with MKI67 (IntAct/BioGRID) [PMID 26949251].